Organism: Caenorhabditis elegans
Source: WormBase anatomy annotations

Genes expressed here (4):
- hcp-3 (Histone H3-like centromeric protein hcp-3): uncertain, WBPaper00005281
- elt-6 (Transcription factor elt-6): WBPaper00004833
- ten-1 (EGF-like domain-containing protein;Teneurin-1;Tox-GHH domain-containing protein): WBPaper00025239
- egl-18 (Putative transcription factor egl-18): WBPaper00004833

Genes expressed here: WBPaper00040986 (6):
- attf-4 (AT hook-containing protein attf-4)
- F21D5.9 (C2H2-type domain-containing protein)
- cdc-5L (Cell division cycle 5-like protein)
- myrf-2 (Myelin regulatory factor homolog 2, N-terminal)
- ceh-41 (Homeobox domain-containing protein)
- rbm-26 (C3H1-type domain-containing protein;RRM domain-containing protein)

Structure: ABplppaaap
embryonic cell
Identifier: WBbt:0006696
Parent terms: is a apoptotic cell; is a embryonic cell
